Disease: Anemia, Sickle Cell
Species: Homo sapiens
Database: Comparative Toxicogenomics Database
Identifier: MESH:D000755

Marker or mechanism genes (9):
- CAD (carbamoyl-phosphate synthetase 2, aspartate transcarbamylase, and dihydroorotase): PMID 38827
- DHODH (dihydroorotate dehydrogenase (quinone)): PMID 38827
- HBB (hemoglobin subunit beta): PMID 29255069, 32142671, 81926
- HP (haptoglobin): PMID 16597321
- NFE2L2 (NFE2 like bZIP transcription factor 2): PMID 29255069
- NPPB (natriuretic peptide B): PMID 20408845
- TNF (tumor necrosis factor): PMID 14965870
- UMPS (uridine monophosphate synthetase): PMID 38827
- VCAM1 (vascular cell adhesion molecule 1): PMID 16916123
